Organism: Danio rerio
Source: FishEnrichr library GO Biological Process GeneRIF Predicted zscore
Set type: genes predicted for the term from their co-expression with genes already linked to it

Genes (109):
gsc, tnpo2a, elavl1a, snai1a, cxcr4a, ccnd1, wdr36, vox, dtl, akap12b, lft1, ror2, ncapd2, nolc1, prim1, slc16a1b, esco2, snu13b, slc43a1a, ssrp1a, rarab, chrd, ezh2, ctcf, vgll4l,
rad21a, cenpw, ncaph, etv5b, szl, her1, ddx39ab, mych, etv4, pias4a, racgap1, uhrf1, ddx4, pip5k1aa, vangl2, tor1, elavl2, grhl3, mapk14a, cyp26a1, prpf8, plrg1, vrtn, utp25, prmt5,
rac1a, tcf3a, sox11b, sox3, cdh1, ddx27, ccne1, dkc1, nucleolin, smarca4a, hdac1, cdc25b, tbx16, sae1, sp5l, rap1aa, asz1, tsen54, mttp, ca15b, gdf3, aspm, gna13b, metap2b, has2,
stm, aurka, apela, pcna, tdgf1, cdt1, sall4, cdk2, nusap1, hcfc1a, bmp7a, gja5b, fbl, dvl2, asb11, cdk9, gspt1l, sox19a, brd2a, her5, pou5f3, tbxta, nipblb, ruvbl2, tp53,
foxh1, eif4ebp3l, actl6a, id1, cnot8, med24, ttk, wee1, polm

Gene set: mRNA catabolic process (GO:0006402)
